Colon (part 1 of 6)
Homo sapiens, Enrichr library Jensen TISSUES

Set type: genes or proteins expressed in a tissue or cell type
Resource: http://tissues.jensenlab.org/

Genes (16827):
ATP6V1D, CPVL, FAT2, COQ3, SLC26A9, FAM133B, RAD21, SEPTIN8, PTGDR2, TK1, SRP19, CSTB, ERMP1, SCP2, ANKRD13C, GALNT8, C18orf63, MAP3K20, MYO9A, ZNF407, CASP16P, TAS2R60, SMARCAD1, PARP8, SLC10A2,
PRKG1, TTLL9, SCML1, ERAP1, H3-3B, PDCD7, CDH20, INPP5B, HOOK1, GCFC2, CORO7-PAM16, GLRX3, ACKR1, DLAT, CHUK, IFT70A, SUPT6H, KIF3A, PAQR7, SMARCA4, DRAM2, CCT2, ARMC10, RAB25, RRM2,
HOXB3, RBM43, ZNF830, ABCC8, ZNF658, ATRN, FANCG, FGFBP3, TGFB1I1, MITF, NKAPD1, HMGN5, SLC4A1, FAM153A, RAB3GAP1, OSBPL8, AK096379, ACCS, GNGT2, PGLYRP4, ZNHIT6, MCTP1, PSMD13, DLG2, TTLL6,
UBL3, PANK4, RBM6, RNF166, MPPED2, OPTC, ERCC6L, BCO1, RAP2A, RPS6KA6, BCS1L, TRIM47, PHC3, CPSF6, CD40, RPAP1, DIRAS2, TRIM21, FOXD4, PLD3, MTMR11, ZNF284, CNNM4, APBA1, SYNJ2BP,
FAM167A, C19orf48P, MAGIX, ZNF749, COCH, LRRTM3, LMLN, MFGE8, BTBD8, TMEM53, FBP2, SF3B2, AOX1, CEP290, PSMB4, FCER1G, IFI27, ZDHHC2, HJURP, CHST12, CBX6, ACYP1, MUC12, TTN, ABCB10,
EIF5B, CASZ1, DYNLRB2, SERHL2, ZSCAN21, OARD1, CMYA5, PHF19, VBP1, TDO2, IFT25, ALKAL1, NFKB2, AMOTL1, SLC16A5, UROD, ADGRD2, PMP22, EIF2AK1, BEND5, CACNB4, IL12B, MARK3, OR10AD1, REN,
ZNF25, MCRS1, SLC13A1, CNOT2, PRKCZ, TOE1, MORC1, DIP2B, MGMT, SP140, SPOP, RRAD, MSI1, TEX44, PRR14, HCFC2, C11orf58, CRTC1, CDC50B, ATL2, MXRA5, CLMP, ZNF70, ITPRID2, KCNH8,
CTNNA3, SLC35D2, DISP1, CPLX1, RIPOR1, OXSR1, NR1I2, MED20, EPCIP, NAA15, FNDC9, RTF2, HSP90B1, NFKBIL1, NPM3, MARCHF9, TIMM8B, TASL, PSPH, WDR35, FAM117A, CHSY1, CDT1, HSF2, ACADSB,
RNASE6, RHPN2, ALAS2, GTSF1, MVK, PRCC, LRRN2, YIF1B, ZBED2, P2RY4, RSPH4A, RNF215, IKZF4, ZBTB32, PGBD5, MDH2, TUBG1, TAF6, LOXL1, MAPK6, CYP4V2, CRYBA2, AUNIP, THSD7B, HAND2,
FAM161B, NMUR2, FHDC1, KANK3, GABRB1, CABLES1, SUCO, LRR1, VGLL4, G5E9X9, PARD6B, HOXB6, GOLGA8M, CAPRIN1, RPL3L, TM4SF1, GUCY1B1, NETO2, RAD23A, ABCD1, SCN2B, CCNG2, PAWR, KRT86, LDHC,
CCL21, CMA1, AREL1, ARSA, PTPRR, VSIG4, CABP1, PLA2G7, TUBGCP3, BEGAIN, ARL1, GANC, SLC9C1, CCNO, IFNE, ZNF568, DOK1, GRIK2, EIF2B5, STAT2, ZNF184, FURIN, TRIM65, PRICKLE2, BDH2,
BEND6, ADNP, TMEM50B, PHYH, PPM1J, BCO2, ANO10, NUTM2F, LRRC59, SLTM, CPNE3, TBC1D10A, DNMBP, BLOC1S5, ARC, ZNF692, METTL8, SND1, CSK, TP53BP2, OR52I2, PNPT1, CHRDL1, COMP, WWTR1,
HK2, SETD4, SUFU, WDR7, ZNF470, UBXN2B, UNC5C, MGST3, FAM135A, RFC4, PTGER3, TSHZ3, GSG1L2, SMARCAL1, RGS5, MANEAL, TMEM82, SRRM3, COL1A1, SLC23A3, SLC35F3, ZNF324, PLBD1, WASHC2A, CYLC1,
EXD2, SBK2, PPP1R42, TSNAX, BRD7, ATP5PO, HDIP1, NEFH, CSPP1, TTC9C, SPEG, FOXP1, NUP98, GCK, OLFML2A, DAP3, TSC22D1, ZIC3, CLCC1, AMPD3, FAM222A, IRS1, PALM2AKAP2, TCAP, KANK2,
ZCCHC17, CARNS1, MFF, TRIM36, CUBN, TXNDC16, RABEP2, CACNG7, ZGPAT, DAP, KRT6C, TRMT10C, SMC6, TSEN54, DEFB116, EHBP1, ABAT, RALBP1, DNAL1, PCDHB15, TTPAL, SKIL, PKN3, F2RL3, FAM27D1,
ME1, RAD23B, EML1, ZKSCAN8, MOGAT2, MINDY3, IGSF1, PRRX2, ZYG11B, NDOR1, FLYWCH1, GSTM4, MLYCD, VKORC1, PLA2G10, SHE, GPATCH1, CCDC136, ZNF208, IGF1, WDR31, GGT6, RHOB, CARINH, GATM,
KCNN3, WNT10B, LRRC18, C10orf62, POMGNT1, HOMEZ, ITGA8, GRM3, ST8SIA6, ERAL1, SNURF, RTN3, BARX2, RPS6, LONRF3, NUP153, PAQR9, ZNF571, POMP, APBB2, ZNF248, TENT4A, STT3B, TRMT9B, NSMF,
METRN, IRX6, MUTYH, RASAL2, TBC1D22B, SGK2, LGALSL, OCA2, HLA-DOA, RFX3, UCMA, WDR83OS, DPYD, TEAD1, RPA4, GON4L, TAF1A, HTR1D, ADGRG2, NBPF20, GPNMB, ZFP42, BSPRY, PREX1, PXT1,
SLX1B, SLC7A6, REEP5, SBDS, FN3K, NMRAL1, GDPD3, TRAT1, RELL1, GTF3C5, ARHGAP9, SNX10, DSG1, NCKAP5L, ATF7IP2, ZNF419, RAB31, MARS1, GCC2, ZNF891, CHST2, ABHD4, FLNA, HNRNPL, MARCHF2,
GPR65, BIK, LHFPL7, SH3BGRL3, MAMDC2, NCOR2, KIT, TMEM212, ADIG, NACC2, ANKRD22, SHISA7, CFHR2, ZNF7, SNTB2, NDUFAF2, KICS2, SPDL1, ETV3, CFAP54, MS4A8, EXTL1, LMF1, MAGOH, PYGM,
CDH1, ABCA3, ZSWIM1, PLEKHH3, IL12RB2, HDAC4, HIRIP3, ALS2CL, STOX1, YK019, FNDC7, ARPP21, ACVRL1, TRMT10A, CEP295, ABCC10, PGK1, ATP11B, SULF1, ACTL6B, KLHL15, PRTG, MSMO1, CTSC, RAX2,
INSL5, DLK2, SAT2, PGLS, IMPA2, ESYT3, LMTK2, WNT8B, RFESD, PDZK1, GTSE1, C1QBP, RAB4B, NDUFA11, SESN1, REXO2, TST, HTRA3, TMBIM6, PAF1, RBMXL2, USP18, TMC5, CACNA1G, ATF2,
OR1Q1, FAM47C, LCA5, TDRD5, PLPP1, BNIP5, ARRDC1, TBX18, GZMM, SGIP1, TXNDC9, IMP4, TRPC3, SEPTIN3, MID1IP1, PPP1R18, SLC37A2, SCAMP5, LSG1, DNAJB14, ANAPC10, WDR47, ATM, ITGA11, KLF17,
LRRC19, C11orf71, GBP5, KLHL17, SCML4, CYB5R5, RBBP9, CELF5, TSPAN1, SPATA13, TAGLN2, MALRD1, FRAS1, COMTD1, FZD3, DDI1, RAB5B, AKR1B10, KIAA0232, E7EP86, IBA57, POM121L7P, IRF2BP2, CREB1, LOC100132731,
UBE2D3, KANSL2, RAB33A, SIRT6, CALU, MRPL40, EPDR1, PRKG2, PTCH1, IMP3, RESF1, UBTD1, ZBBX, POM121L4P, PGC, TMEM35B, ZNF513, PLIN3, PATL1, CFAP144P1, PGD, DAZL, GNB3, TOP1, TBX1,
ZNF514, AP1B1, ZNF398, GPR19, CYP11A1, ZBED8L, XAGE5, RBM17, GCNT1, CDADC1, TMEM132B, MCOLN3, ADAMTS3, STN1, NXNL2, AOPEP, APOBEC3C, NCAPH, DPP8, VSTM5, CRTC2, SCIMP, CRHBP, PPM1L, PARK7,
MIMS1, PWWP2A, PFDN5, GGTLC1, SEPTIN12, SLC22A3, GATA4, ZNF3, MRPL58, LGALS3BP, AP3S1, NHSL1, RELN, EPHX4, TRMT11, SEPTIN14, CD101, MARCHF3, C8B, SLC7A5, MEP1A, PRAMEF8, H3C14, XBP1, TMEM203,
TIMM29, PRMT2, CNNM3, KCTD5, RBM4B, TMEM18, CCNDBP1, PPP1R9A, ETFB, DENND1A, LRRC8B, CD79A, EOGT, OSR1, CPSF2, MED29, VWF, SYBU, ENPP4, ATXN2, OLFML3, DCBLD2, BCAR3, SGSM2, FOXO3,
C4orf33, RNLS, NKTR, CLEC1A, SLC35G1, UTP3, MRPL44, SLC15A4, FXYD1, NUDT6, ADCY2, ADAMTS12, MFSD1, MEF2C, PDE7B, BLTP1, CCDC6, TMEM64, UQCRC1, RAB33B, WNT16, YP021, CCDC28B, SNRPD1, FTSJ3,
MFAP1, WDFY1, TRMT6, ATP6V1C1, ARMC5, SACK1H, S100A1, INSC, FAM193B, CIRSR, SHBG, ADAMTSL4-AS1, TPD52L3, PPWD1, UTP20, DLX1, PIK3CA, SLC38A6, RHBDF1, CCDC183, ELAPOR1, SAGE1, ARHGEF33, PRPF38B, TMEM214,
HTR2A, KLHL21, HOXC8, CCNL2, NECTIN4, C16orf54, SDHC, LRRCC1, COL10A1, HFM1, STING1, VAMP1, LAMB3, PSMG4, COP1, FAM171A1, TPST1, ATXN10, VCPKMT, NALF2, STXBP4, GPR15, CD46, STS, DNAAF1,
GATA6, CSNK2A1, FBXO46, PLET1, SLC24A3, RNF145, ADD2, NDUFS3, GUK1, LARS1, HVCN1, SUZ12, KLHDC9, KMT5C, ANKRD28, ACOT7, REG1A, NRN1, BEND4, DIDO1, GFRAL, TUT7, AHCYL2, LLGL1, FERMT1,
TMC2, RING1, SNX31, ZNF37A, UBE2D2, IBTK, TAF6L, C1D, POLR3E, GPHRB, ORMDL2, HMBS, GFAP, DECR2, GJD3, SRPX, SERTAD1, TGM5, ATP13A5, P2RY6, HOXD12, NUAK1, YPEL2, PPDPF, PARVB,
IRF8, UBQLN3, SEM1, SAMTOR, CFL2, TNFSF18, ACSS1, H2AZ1, MRPL33, RNF130, CYP2U1, ATP23, ZNF831, HLA-DQA2, IFT20, CNTNAP3, SDHAF1, RTN4RL1, TDRD3, NPTN, RELA, AHNAK2, DCUN1D2, HIF1AN, FRMD6,
TGIF2, CHST11, ANKRD11, TRAK2, H0Y5Z1, GPRC5A, ZNF362, ETFA, TNFAIP1, PCDH19, CALHM3, ANKLE1, MAB21L1, LOC285095, TIMP2, EPAS1, KRTAP2-4, VASH1, MEDAG, FICD, GZMB, GAS6, PFAS, MAP1LC3B, SIVA1,
GEMIN6, H2BC3, CNGB3, BAIAP2L2, DTNA, GRIA4, LAMP3, ATP11A, YQ037, ASXL3, SAMD4B, SAA2, RCC1L, ERMARD, MYPN, PLEKHH2, SLC16A10, ATP11C, RPP14, DCLRE1C, SVIP, SERPING1, NKD2, BICDL1, ALKBH5,
KCNH6, CNP, LRRC8C, RGS6, ANKS3, RPL29, PPP1R14A, CD300LD-AS1, THUMPD1, SUMO1, PIR, KIFC3, DHCR7, GNG5B, ANXA2, AQP6, NCAPD3, PPP1R16A, IL17RC, WDR3, RAD54B, PLRG1, TES, PHAX, DDX10,
TPD52L2, PHF3, METRNL, TCF23, CHPF2, DSE, SORL1, PARVA, TMEM86A, POU2F2, IRAK2, THOC1, MYO16, B4GALT7, ZNF263, KLRB1, EEF1E1, ARHGAP26, SLFN13, GNA14, NRTN, CARS1, CHIT1, U2SURP, AFG3L2,
VPS72, SQLE, RHEX, PHRF1, EPS15, TMIGD1, DENND2D, BCAR1, SMARCD1, KRT32, ZYG11A, MBD5, PRH1, ATP5PF, RGPD1, HMX2, CDRT4, FER1L6, IGFBP7, PBX2, ASZ1, ZNF385A, NADK2, PNISR, TMPPE,
CEACAM1, CNPY4, HECW2, PCCB, PLEKHG3, TMEM61, ZNF589, LARP6, TAF15, INTS6L, GLCE, AHDC1, KRTCAP3, PARM1, PHLDB2, UBE3C, PPFIBP1, ETAA1, PRPF6, RECQL5, EFCAB6, TRPM2, WDR88, PRRG1, TRAM1L1,
ZNF764, PRRT3, NTRK1, RORC, IRX3, NMT2, ZBTB25, UTP18, OPTN, EVI2B, FAM3B, LINC01600, CALY, RHBDD2, CEP85, GP2, PPP1R21, CDC73, CES2, GAGE12I, CLDN2, E2F8, EHF, DTWD2, TMA7,
OGT, FAM110D, ZNF468, SLC38A10, DDN, ELOVL7, CCNA1, LOC81691, FAM186A, CNTNAP3B, SNX33, OR13C3, FARSB, KRT16, MAX, RRP15, PAX6, ZNF747, C20orf96, CDH19, PEX10, VPS54, FAM228B, ANKRD18A, LAMP1,
CD8A, RPS4X, SRF, TRABD2A, CCHCR1, BCL9L, H4C7, LRRC37B, PUF60, ACRBP, LYVE1, PTPN11, PDIA2, LILRB5, RRP9, NFIL3, ZNF627, RNASE4, GMFB, MESP1, CNTN2, SPDYE1, FAT1, IFT22, FMC1,
SLC11A2, CENPK, KPNA4, RTCA, ZBTB44, WIPF2, ARHGAP17, OSR2, CSNK1E, NCF1, CD300LD, UBE2NL, LAMB2, CAVIN2, SASH3, CCDC110, RAD51B, TOR3A, CDH8, MRTFA, FKRP, UBR2, SLC8A3, HOXA5, KAT8,
FSCN1, BIVM, GTPBP3, MACROH2A1, RIOK1, SCRN2, CCT7, ZNF135, SRD5A1, SLC35B4, CFAP65, GK, RPS15, IKZF3, SYT12, FBXO3, CD163L1, DIS3L, EBPL, NAP1L1, SLC12A3, CISD3, RBKS, FCHO1, NLRP5,
CBFA2T2, FBXO2, GAGE10, SLC5A6, VNN3P, KRT26, COPE, IMMP2L, VPS35, NEDD1, ABHD18, WASF1, BBS4, SACK1D, LARP1, TBC1D5, TAF9, RILPL2, ZSWIM9, VWA8, ZFAND2B, SGF29, PLXNA1, PLCH1, DCLRE1B,
UGT2B28, RPL3, OBI1, AP1S3, ZNF816, PCED1A, FSTL5, STAU1, DSCR8, DPP6, CNMD, BZW2, PALLD, CCR5, ACTL8, BDP1, CGAS, OMA1, PRKAB1, THOC3, SV2C, ACSM2A, MAP7, NDFIP2, TUBGCP5,
TMED2, UBE3B, SLC25A13, RUSC2, IFNA6, CATSPER2, CCDC186, DDX60, SH3D19, KATNA1, C5, SAMD11, CASP6, BLK, GATD1, NFKBID, GLT1D1, PAQR5, APOA5, GREB1L, TTYH3, SP8, TNFAIP8, SOX17, NDUFA2,
CDK8, AP3B1, RAD51D, NMRK1, CCNB1, AFF1, ZP3, MIDEAS, MGAT4A, CLDN8, DPEP2, EVA1C, SCFD1, USP30, DNER, GDPD1, KCNJ9, BEND3, GGPS1, RPS20, LRIG3, STC2, AMH, RACGAP1, CMTM6,
WDR54, MAGED1, TRAPPC2, ZBTB4, DNAJB13, WDR93, ROS1, BRD8, BTRC, HPD, PAQR8, LIN7C, NCAPD2, MINDY2, GID4, LYSMD1, DDX31, RIOK3, SLC75A1, LTO1, PPP1R14C, TEX2, CHP2, COX5B, WDR44,
ZNF426, NPFFR2, PMPCB, USP24, FCN3, HPRT1, S100A3, SH3RF1, YTHDC2, PRPF40A, ADRB1, NECAB1, PRMT9, ANKS1B, CEBPE, FZD7, MRGPRE, OR10R2, RPL11, CTF1, SYAP1, C5orf22, PAPSS2, CABIN1, KLHL34,
SSX5, ICAM5, METTL23, SAYSD1, MSANTD3, I3L2F9, ADRA1D, GTF3C4, GPD1, KCTD3, CDC6, STRN3, MS4A3, KATNAL1, ZFP14, PRPF4, FDX1, MTG2, NEUROD1, MT1G, NUP62CL, ARL16, LEPR, ENPP1, YARS2,
ARHGEF16, MBLAC1, ITGB5, MICU2, SLC16A12, EPO, AGR2, CHMP2B, CDKN3, SLC9D1, FZD1, CEP55, SEC11C, MSTN, NR1D1, DYNC1I1, SMOC2, ANGPTL1, TRIP6, ZNF836, AKIRIN1, GABBR2, LINC01590, AMIGO1, OPA3,
APBA3, SLC16A14, ZNF20, ZNF785, SUOX, UMPS, TRAF3IP3, BPI, BCDIN3D, ZNF385D, CYP51A1, PNKD, RSPH10B, ATP7A, SERAC1, LSMEM2, DDTL, RPL15, TSPAN11, CEP120, CSRP2, MPZ, BIRC2, THBD, PLTP,
PPOX, VRK2, SURF1, LSM4, AQP3, RNF139, KLHDC4, NAB1, CACYBP, BSDC1, LAMTOR5, BCL2L2, SDCBP2, MVD, FLT3, EVL, FAM124A, FAM162A, PSMA5, TBC1D16, TEX35, LOXL2, PALM3, SCAPER, GLRB,
ZHX2, ZBTB41, HNRNPH2, FAM107B, CHCHD7, TRAPPC13, NKX6-3, TOB1, ZBED10P, NOM1, SLC16A7, GPX6, ANKRD45, FBXO31, ASH2L, MTMR2, FOXK1, OMG, BCAP31, MYOC, TBR1, ZNF286A, EBF1, GABRA1, DQX1,
RABGAP1, WAS, SSR4, PAPOLA, RND1, ZNF304, NME1-NME2, ZNF750, TANK, SYNE1, FOXF2, CCNP, WFDC5, SARS2, HORMAD1, IFNA1, RANGRF, WDR55, UBA7, BMF, SKAP2, CACUL1, PHLDA2, TOP1MT, TRMO,
PJA1, NOL8, CYP7B1, TSC1, SAV1, ZNF773, PSMC2, ACOT9, MYH1, FBXO5, TOX4, RBP3, BUD13, AP3D1, GPN1, SLC35F1, CLEC4M, TRAM1, ZRSR2P1, H3C6, PAXBP1, MAPK11, H4C4, PPP1R26, H2BW1,
NOL4, ZFP69B, SOX15, MINPP1, CHPT1, MIR1915HG, MAPK9, MYO1F, INTS13, MOSPD2, OR51E1, YBX3, MYCBP, CCDC160, DNAJC2, PODXL, PCBP1, ZNF660, SHCBP1L, MSRB2, SLF1, AC145205, ARHGAP39, SLC44A3, HAPLN4,
GUSB, TNS3, PHC2, REM1, SRPX2, ZG16, TSG101, MSRA, SOS1, P2RX2, ACTL7B, SMCO2, WWP1, RBM45, CFAP141, CFAP73, COPRS, MKRN3, PTX3, CD3D, ZNF799, DKK1, CREB5, CCL20, PCDHB7,
CEP162, EPCIP-AS1, GPKOW, ILRUN, TAF8, ANGPTL3, PHF1, H2AC6, ACSL3, MMS19, OR52E2, MRPS2, SMC1B, ANKMY2, BMP2K, TELO2, TMEM63B, TMEM92, SLC5A5, PCDHB3, RLIG1, ALKBH6, TCEAL8, HNRNPR, WSB2,
NAT10, C21orf58, ICA1, SF3A2, IPO7, VMP1, PTPN7, IFI6, TMEM11, SACK1A, IFNA16, NEDD9, WNT8A, RUNDC1, P2RY1, GOLGA1, SLC46A2, RBM38, CRLF3, INHBB, MRPL17, PPIL6, SLC25A52, NDUFB7, HIPK4,
PELP1, TXLNG, OR10X1, GOLGA7B, GASK1B, ABCC11, PELI1, YTHDF2, GORASP1, C5orf58, DYRK1B, CYB5R4, SCN11A, CNNM2, SCUBE1, NPIPB7, ZNF444, MAML3, TPRG1, ZNF721, ALX1, ARL2BP, CETN2, C3orf38, CNTNAP4,
FAM167A-AS1, FHIP2B, H3C3, TPD52L1, C8orf44, UPRT, ASPHD1, MAB21L2, ADPRH, NDUFB8, USP31, NXF1, TEX29, CST1, FOXD4L5, PTRH2, AGPAT3, RSRP1, SOX30, FRG2, FBXL8, GABBR1, SLC25A25, LINC01559, AFF3,
LSM12, IFT54, SMYD3, RAB9A, SLC35H1, OR51M1, TGFBR3, ZFR2, ALKBH1, CFAP95, EDRF1, EEF1AKMT1, SPACA9, LSM2, MAPK8, CDC25C, DOCK8-AS1, YA011, RGL2, CDKN1C, NAP1L5, C1GALT1, HSPB8, MOCS2, CCNJ,
ZNF518B, PSAT1, BICD1, CABYR, SMCR8, LOC101060440, OLIG3, TACC1, HOXB7, OPN3, PKLR, ZKSCAN2, KDM4C, DENND6A, FBXO42, ZNF554, CMAS, FADD, TWIST2, SCX, NYNRIN, ERICH1, NPTX1, SUPT3H, EDIL3,
TCF21, YS003, PSME3, PIM3, TMEM242, TCEAL7, CRISP1, FBXL17, TEKTIP1, FCHSD2, APBB3, TRPC6, CHML, FKBP10, H4C9, SIRT1, NUCLEOLIN, ZYX, C15orf61, HES6, OXSM, SUN1, ACAT1, ZNF143, RASGEF1A,
MARK4, POLR3H, GSTCD, ERH, BTBD6, TCHH, ESRRB, FA2H, RPH3AL, CNN3, TGFBRAP1, PSG5, DNAAF11, ME3, MSGN1, ACP2, TPCN2, LURAP1, VNN1, HERPUD2, PABPC4, LRRN4CL, EIF2B1, ARID2, ZNF326,
ZC4H2, SIGLEC7, NXPH2, CDX2, ZNF445, MYH7B, EI24, GOLGA6L6, FGB, PIRT, AAR2, DEXI, SLC2A11, CAGE1, GNAI2, ZNF600, CENPO, PIGV, LYRM7, TMEM207, UBE2F, RNF144B, FLJ22184, EDN1, KRT6A,
GPRASP1, GLRA1, KIF23, ACTMAP, SETD6, CHN1, ARPC2, PPIAL4C, SUPT5H, GPRIN1, UTS2B, ANKRD6, EMC9, ZNF512B, ADAMTS7, B9D1, PPP1R35, SLC23A2, IFT56, COMMD1, P2RX1, PENK, GLS2, LIG3, ANK1,
C9orf43, DERL1, AK5, MLX, UBAC2, NRP1, KLHL3, PRRT2, SYDE1, TMEM263, DIMT1, PCGF5, MARCKSL1, CLCF1, SNRPC, DRAM1, ATOH7, CEACAM21, HDAC7, GAPT, AGTR1, ZNF774, TBL3, ALDH1L2, NDUFA13,
PWP1, NDNF, CD93, KIF27, RGS13, RNPC3, LINC01548, NDRG1, TMEM139, ZDHHC1, B8ZZS3, ACTR1A, S100P, IGFBP3, PNKP, GDF15, NOL11, MSL3, KCNJ10, SPMIP3, SI, RFX1, SHOC2, GDE1, PNN,
AGR3, SLC38A2, CAPN7, MOS, RTN4IP1, ZSWIM7, EXOSC6, FAT4, RTL8B, KCNQ1, E7EN36, STIP1, C1orf21, RYR3, FAM107A, GAS8-AS1, LIAS, PRPF8, PTGR3, FKBP5, MRPL34, NOTCH4, SPIC, SPCS1, SMC4,
CHRNA5, MRPL48, GLDN, P2RX5, HDDC2, UBL4B, AKR7A3, CLMN, PEPD, SEPTIN6, AVIL, WARS2, RPL12, GLMP, TTLL8, SMIM5, SLC9A6, ERI3, DOT1L, RALGAPA1, CDC42EP3, MBTD1, EXOSC7, TRIM2, DYNC1I2,
LRP5L, PDZD8, ZBTB24, FAR2, SPOPL, CENPA, CEACAM18, HSPBP1, PTGER4, HOMER3, TTLL2, NABP2, LRRC37A2, LRRC31, TICAM1, EGR1, SH3BGR, ETHE1, SERPINA6, DDX25, NUDCD1, PCOTH, FAM216B, NOTCH2, RLIM,
ARAF, C1QTNF4, FAM174C, SOCS5, REXO1L11P, ESF1, H7C2C1, HK1, MPDZ, ISM2, NSMCE1, TOPBP1, EDC4, SNAPC5, PURA, AMACR, PARD6A, HOXA9, CNIH1, COX18, PEX39, CLCA4, ZFAND2A, IER2, SPATA7,
SPPL3, AP4E1, PAICS, STOX2, SYF2, S100A9, TRMT61A, MICAL1, GRAP, MPPE1, ANXA13, WRAP73, DGCR8, TECRL, RTL8A, COX6B2, PTCH2, YIPF1, LCOR, SPATA31J1, SDC3, RAMP3, BSND, C1orf53, ARRDC5,
IFT80, GSS, PLEKHM3, TAOK2, UNC93A, TPRA1, USP48, RBP7, H6PD, VPS28, PUM3, KAT7, ATP8B4, SLC11A1, ACO1, PCDHAC2, MARK1, COPS5, MEIS1, BORCS7, RPTOR, OSBPL2, REXO4, NUDT10, TRPV1,
MAML2, LY9, TRNAU1AP, NECTIN3, PPP4C, RPL27, P4HB, CAMSAP3, LDB1, APLF, COXFA4L2, GTPBP1, ANKRA2, KLHL20, PLCXD1, ATXN7, ST7-OT4, MPLKIP, SERINC5, DOK2, BAZ1B, KLC4, ZNF181, TAF1, MTIF2,
CHRFAM7A, PELO, IFI30, COQ8B, DEFB127, DKFZP666M039, APOA2, ATIC, UBQLN4, GDA, GLYR1, TMPRSS3, GPR50, PIK3CD-AS1, CLSTN1, GGACT, DCUN1D3, CREB3L1, CEP135, SMN2, PLK4, ZSWIM3, NMT1, GRAMD1C, UFD1,
GFOD1, IDH3G, TEAD4, MYO1A, LVRN, TEX9, CRTAC1, ABCA12, THSD4, NAGS, ZBTB6, ESCO1, TESC, EME1, MBTPS1, ZNF778, LRRK1, MSTO1, H2BC26, ZFP91, SYNDIG1L, ADI1, ANKIB1, RFK, TMEM184B,
SFT2D2, RSPO1, PEX1, PPT1, GRB10, UBTF, TMC3, CAP2, CPEB4, LYLDT1, CCDC86, AKT1, ARHGAP28, TNPO2, ATP6V0D2, MIIP, LRRC36, HEY2, SLC29A4, ADRA1A, GPER1, UBALD2, SAMD4A, FASTKD4, ADAT3,
OVOL2, ARID5A, RAPGEF5, ENTPD8, ETNK2, ZNF714, ELOVL3, NPM2, DNASE2, STXBP2, MSN, SEC61A2, POM121C, DNAJB6, C1orf216, SMIM24, CEP68, PRELP, VMA21, TMTC2, DTD2, EEF1AKMT2, UBE2R2, FAXC, C15orf62,
GRID1, DUSP6, NIPAL3, TYMS, CCDC178, STX18, RRAGD, DCLK3, SLC4A3, ECM2, ATP2A3, CDK5RAP1, SERPINH1, PRDM15, RPS11, HMGB1, FBXW11, HEATR9, SEMA6D, VWCE, NAA38, IQSEC2, RIN3, TMEM130, MAP10,
CCDC80, SLC10A6, CAMK1D, ZNF329, ATAD3A, VIPAS39, EMC2, ATP2B2, OPALIN, INPP1, OR7C2, GUCA2B, MUC6, DCAF11, HIGD2B, SOX2, ANKHD1, KCTD9, RAPGEFL1, EPHB1, RPL37A, NHS, STPG1, CYB5A, TMT1A,
ANO2, PELI2, CAMSAP2, BAIAP2L1, SNRPD3, LCN15, CEP15, TFDP2, CYTH1, MAPK15, SVBP, SH2B2, PRR15L, SLC38A9, MROH2B, SET, TKT, ZNF880, CTNNAL1, TNXB, KCTD12, XRCC3, ZNF12, CST2, ASB12,
RDH11, PI4K2B, WNT2B, RGS19, RASL11A, UGT2B10, IQCB1, LAS1L, LRP1, HSPB2, CYP2C19, SCLT1, RAB39A, TPPP3, OAT, EXO1, BMAL2, RAB22A, C15orf32, DDB2, LGALS9C, CDHR1, PHC1, IPO9, ZNF74,
SLC35E4, ISL1, NUDT21, CLSPN, UXS1, ZDHHC8, TRAF5, CDYL, SBNO2, MRPL4, ASB13, PDE8A, CLXN, SLC7A14, CCN4, GRXCR1, TAF4B, TRIP10, RASSF6, IFNA5, CLC, FSCB, PPME1, ARHGAP27, EGFR,
RNASE7, TIMM44, LPIN3, GALE, FASTKD5, ANO9, RAP1GDS1, CDC42EP4, SLC39A8, CTC1, U2AF1, DHRSX, TCP10L2, MYT1L, TMEM33, DENND5B, ANKRD54, GRK4, SOX8, RBM5, PTPRC, NXT2, CCRL2, ZNF44, PKD1L1,
CCDC22, VAC14, TMC6, CD180, PRG3, CHST8, ELAC1, IL10, RBFA, CHSY3, HS2ST1, SPINK6, ORC2, ELOA2, PITPNA, REV1, MTOR, ABTB1, POLR3GL, TTC16, NLRP13, KCTD17, PI4KB, REM2, TMEM138,
COG4, TNFSF4, CCR4, TRPM4, SOX4, EIF6, SH2D2A, DDAH2, RBM15, RERE, ACTR8, STAG3, TMIGD2, ICE1, KARS1, PRIMA1, STAU2, HPS5, SCN7A, TTK, PPP3CA, GBP1, RCL1, ERP29, SPATS2L,
YAE1, GPR139, METAP1, SEC22C, CPT1B, AHCYL1, HNRNPH3, HBE1, PTPRS, NSA2, LRRC26, TRIM14, TRPV3, LRRC55, RTL5, SLC30A2, ATP13A1, TBC1D30, RWDD1, HCRT, CEBPD, ZBTB1, PPP1R12B, CMKLR2, MLLT3,
LIMA1, ZFAND6, ARMCX3, FAM149A, CXCL5, TSPO, MAZ, TTC8, DHTKD1, MIB1, FMNL1, DNAJC12, TTC36, CFAP46, EPOR, OTOL1, CDH26, SULT1C3, DUSP7, ALDOC, TNFRSF13C, STARD9, MICALL2, QTRT1, MAP3K11,
UBOX5, TBC1D23, ARHGEF19, EBF2, RSPH9, TK2, TCF25, CAMLG, FKBP15, SRP54, HTR1A, DYNLT2B, EPHX1, DAGLB, DACH1, AARS2, KIF5C, SLC1A5, BKGD, KRT1, RAB6A, LDHAL6A, MAOB, CCND2, PPP1R3D,
MINK1, ITIH1, ZFYVE9, SCRG1, CPN2, MZT2A, PDHA2, LDHA, AL603926, C1orf87, TPM3, SNRPB2, A-575C2, PDK2, ITGA7, BRICD5, SLC20A1, SLC39A9, RPS17, B4DLE8, TERF1, EED, SPATA31D1, IL18, CTXN2,
CENATAC, RRM2B, AGPAT1, AURKA, KLK3, WDR86, PAIP2, BICC1, HAGHL, NGDN, SH3GLB1, IL15, MAPK3, C1orf159, EXOC3, DGUOK, PDLIM1, SCAP, ACTR3C, DEFB129, SHOC1, SLCO1A2, SBSPON, NEDD8, NARS2,
RBM10, LMNB2, PIGM, SLC6A7, ACOX1, EMX1, XYLT2, FANCC, TNFRSF10A, LYG2, NCOA2, SMPD4, DNAAF9, POFUT2, CDIP1, CXCL8, B9A007, HTR2B, CALHM6, GPRIN2, BLM, STX2, HMG20A, PRPH, POLR3D,
LRG1, LRRFIP1, TBC1D9, IRF4, PLCXD3, BCL11A, USP38, PSMB7, GIMAP4, FAM111A, CERKL, RAI2, GC, UBR3, LUM, PRAME, NUP107, GPR55, FRY, THRB, STAB1, IFT88, N4BP2, TRIM31, ADGRL3,
RNF14, CD300LG, ZNF358, COPZ2, RAB5A, KLF12, PTTG1IP, RGPD2, L3MBTL1, TAF1D, TP73, EEIG2, USP36, RNF125, DUSP12, SEZ6, FAM131A, RTF1, HAL, PPL, A1CF, GBGT1, LAYN, DPP9, ZSCAN4,
ZNF200, ASTN2, C12orf60, PRRG4, OPRK1, OXR1, KDM4D, AIRE, RCSD1, DR1, ACKR3, LDAF1, MANEA, ITGA3, SF3B5, C17orf78, RAB1B, PIP4K2B, SATL1, ABCA8, LBX2, SAMD1, DEFB121, EFCAB7, SPAG5,
RPGRIP1L, H3C2, KCNK5, ZNF205, B4GALT6, EPRS1, BAG6, ADGRL4, ZCCHC2, TRIM56, ZFAT, TTC28, TXNL4B, LATS2, YY1, FZD5, CX3CR1, CILP, COMMD7, USHBP1, GAGE2D, PRSS48, UNC45A, PPP1R12A, HIGD1A,
MEPE, WDR27, BCAP29, ADK, PMCH, OR2D3, NIBAN2, PTGIS, H2BC6, ACOX3, WDR62, ZNF626, DVL3, RPL8, SCYL2, NCK2, TNFAIP6, NDUFS2, SULT1A4, FGF3, FGF10, MLLT11, TMEM163, NAPB, VEGFD,
WNT10A, LANCL1, FBXW10, GJA1, TOGARAM2, ACY3, SIKE1, SLC2A10, PDHA1, MME, I3L0A6, ENPP6, TOM1L1, PET117, CREG1, SDHAF3, EPHA1, LRFN1, KAT6B, STARD7, AKT2, POTEC, ALG14, RAP2B, ABCD3,
MBP, VPS37B, ZMAT5, UBR4, NUMB, KCNIP4, TRAF7, MOGAT1, CCNE1, AHI1, SLC2A13, IKBKE, PTPN14, BTG1, COPA, COBL, KAZN, TNNT2, RIPPLY2, IGIP, PSMB3, SNX30, ACOT4, KRABD2, ZNF121,
KIR3DX1, ABCA6, HADHA, NUP160, SDCBP, NLRP10, HIPK2, GNPNAT1, VPS26C, TYROBP, USP17L15, RCBTB2, CYTH4, GTF2A2, TMEM97, C10orf55, CINP, MGAT4B, TMEM109, PDS5A, PIKFYVE, CATSPERB, ELF3, MEP1B, PIGU,
SAMD9, PPP2R3A, TMEM14EP, SSR1, ATP1B1, GEM, C20orf202, ASCL3, PIGX, BCL2L10, QTRT2, ESS2, ARFGAP1, FOXJ3, IFIH1, RRP8, EIF3H, MAN1A2, CD14, RSPO3, AMOTL2, H2AC12, MTX1, FAM177B, ZFYVE1,
SIRT4, OR4A15, PITX3, CTXN1, TESK1, RRH, C8orf33, EFCC1, OR10K2, NR2F2, NFS1, CHD1L, PIH1D2, NRSN2, TEKT4, VIM, ALPI, CFAP300, HNRNPCL1, GABRA6, CLMB, TEFM, TMEM235, FAM186B, CFAP61,
GABRB3, BCL2L13, RNH1, KLF8, OTUD3, USH1C, SHROOM2, AMMECR1L, ICMT, SLC35F6, B3GALNT1, ZNF268, CAAP1, ATP5F1B, FEM1C, LSM3, ZNF805, TM9SF4, ZZZ3, SMG5, TMEM200C, FAM185A, PRH2, PLP2, STK38L,
CHEK2, JAG1, ATG14, OAS3, CELF3, HPCA, PEX19, GPRIN3, SLC4A5, SLC2A14, ITCH, ZC3H18, TMED3, RSPH14, SLC29A3, GGN, UBN1, CTRL, CISD2, SH3GL1, CORO2A, CDK2AP1, ITGAX, SLC2A7, SCAND3,
MMP10, SAA4, MTR, MRPS21, SETDB2, ANXA2R, NKD1, FHOD1, ARHGEF11, CPLX4, CLIC1, TMEM253, TIGD3, RNF148, POGLUT2, SYT6, TAF7L, PCTP, SLC16A9, HECTD3, LRP10, SAP30L, LMAN1L, PNPLA2, SLC17A3,
OR10Z1, MCF2L, LINC02872, COMMD5, B4GALNT2, EIF4G3, TEX26, KLK9, SH2D4A, HDAC3, SAPCD1, TXNDC17, SNCB, CDC25A, PCYT2, DNAAF6, NAPEPLD, FLYWCH2, SLC38A11, TMEM108, TXK, IDO1, PDE3B, CCDC73, LIN7A,
ERICH4, STRA6, FASTKD1, LOC100996378, CTDSPL2, NPRL2, APOOL, LOC728763, THBS2, SEC23B, PHYHD1, TNFRSF12A, IRF2BPL, RSAD1, CDK10, TMEM116, RAD51, DDX50, HES1, DNAAF10, SLC44A5, RUMY4, RPL7A, BMP2, CAPN8,
ACTR6, KCNG2, OVCH1, PCARE, CLDN18, CDV3, CLDN1, LRTM3, GNAZ, NOL9, MT-CO3, MAS1, CDH6, LINC02691, TXN2, GPT, ARID5B, CYCS, ACAD10, MYL12B, ZNF671, TRIM42, ARSJ, MAP3K5, SNX7
